Structure: pharyngeal pouches 2-6
Species: Danio rerio
Database: Alliance of Genome Resources curated wild-type expression
Identifier: ZFA:0001129
Parent terms: is a pharyngeal pouch
Child terms with annotated genes: pharyngeal pouch 2 (14); pharyngeal pouch 3 (14); pharyngeal pouch 6 (5); pharyngeal pouch 5 (11); pharyngeal pouch 4 (11)
Aspect: zebrafish anatomy

Genes expressed here (5):
- gcm2 (GCM transcription factor 2): (Larval:Day 4, RNA in situ) PMID:15591343; (Larval:Protruding-mouth, RNA in situ) PMID:15591343
- nkx3-2 (NK3 homeobox 2): (Hatching:Long-pec, RNA in situ) PMID:12588851
- nkx2-3 (NK2 homeobox 3): (Pharyngula:Prim-25, RNA in situ) PMID:16871626
- hand2 (heart and neural crest derivatives expressed 2): (Hatching:Long-pec, RNA in situ) PMID:19946145
- fgf3 (fibroblast growth factor 3): (Hatching:Long-pec, RNA in situ) PMID:20423710

Further genes annotated to more specific terms (16):
dkk1b, hoxb2a, hoxb3a, pax8, nkx2.7, col14a1a, dlx2a, gata3, hoxa3a, pax1a, edn1, hoxa2b, pax1b, alcama, tbx1, foxi1
